Gene set: PMC6145927-41467 2018 5729 MOESM6 ESM.xlsx-Chromatin Modifier Genesets-MTV1 BRD4 DN
Species: Homo sapiens
Database: Enrichr library Rummagene signatures
Study: PMC6145927
Set type: gene sets mined from supplementary tables of open-access papers
Resource: https://rummagene.com/

Labelled down (234):
TRIP13, ESCO2, GALNT7, ANP32E, SCARB1, FIGNL1, LTBP1, RACGAP1, CDCA5, ZDHHC2, LIG1, LECT2, CHEK2, TTK, NQO2, SKP2, MCM4, STN1, CENPU, KIF20A, MAD2L1, STMN1, TROAP, NDC1, DNMT1,
NUP205, TUBE1, ATAD2, MCM7, MTM1, INCENP, CCNB2, CASP3, IL24, UHRF1, RAD51, CHEK1, PLEK2, SGO1, RRM2, DCTD, NUSAP1, PRC1, AURKA, RRM1, CDC7, LSM4, CDC25B, TIAM1, HMMR,
CDCA3, SLC39A10, UACA, UBE2T, RAD18, MKI67, KCNK2, KIF2C, METTL15P1, ETV4, SASS6, DTL, KIFC1, CENPE, STEAP1, GCAT, CLSPN, CALR3, SGK2, GTF2E2, STEAP1B, RBL1, SLC25A24, ORC6, RBM14,
DHFR2, KPNA2, LAT2, CDC6, KIF23, RFC4, FBXO28, CDCA7, BUB1, PTTG2, MCM6, ANLN, CDKN3, DHODH, MLKL, WDHD1, AURKB, CENPH, TACC3, USP9X, IKBKG, SERPINB2, MCM3, DNAJC9, KIF22,
RFC5, PRIM1, MCM2, RAD51AP1, GNB4, KNTC1, CENPF, POLA1, ALYREF, RBM14-RBM4, TOPBP1, TOP2A, NUP133, ERCC6L, ABCE1, LRP8, IL18RAP, CTSE, ZWILCH, PTPRR, ACSL1, CCNE2, NEIL3, DCK, FANCD2,
TRIM59, MYH1, ENPP2, PSAT1, XPO1, HMGA1, LSM6, CKAP2, UMPS, NUBP1, CAD, EPS8, PROCR, PCOLCE2, SPCS3, EVI2A, RPA2, CDCA8, METTL15, NUP93, E2F8, KARS1, NEK2, PTTG3P, NANS,
GSR, ARHGAP11A, CDKN2D, BIRC5, POLD1, PHEX, DHFR, CCNF, TRIM54, NPTXR, ASPM, MMP3, FBXO5, FOXM1, PIGA, CCNA2, CDC20, NME1, LRR1, SLCO4A1, GMFB, POLE, ETV5, PTTG1, SPAG5,
GATM, TPX2, MRE11, POLE2, UBE2C, HAO1, EZH2, CENPA, LMNA, NUP107, CDCA2, BUB1B, ASF1B, KIF11, TK1, CCNB1, PLK4, UGDH, DIXDC1, NSD2, USP1, KIF18A, EXO1, DHPS, NDRG4,
ITGB7, FEN1, LIPG, DEPDC1B, NASP, EYA2, MCM5, ECT2, MMP10, WIZ, ESPL1, GMNN, WWP2, MELK, BLM, HMGB2, BRCA1, MASTL, PLK1, CKS2, ARHGAP19, SGO2, PBK, PRKG2, HSPA4L,
CDC25C, FXYD5, BCAT1, TIMELESS, RANGAP1, RCC1, HELLS, SHCBP1, TYMS
